Ciliated cell, Lung, Lung adenocarcinoma
Homo sapiens, CellMarker 2.0

Cell Ontology: CL:0000064
Papers: Deciphering cell lineage specification of human lung adenocarcinoma with single-cell RNA sequencing. Nature communications 2021 (PMID 34764257)
Tissue: Lung
Condition: Lung adenocarcinoma

Marker genes (2):
- FOXJ1 (forkhead box J1): experiment (PMID 34764257)
- CCDC78 (coiled-coil domain containing 78): experiment (PMID 34764257)
